Gene list: rna capping
Species: Homo sapiens
Database: Harmonizome dataset GO Biological Process Annotations 2015
Description: The sequence of enzymatic reactions by which a cap structure is added to the 5' end of a nascent RNA polymerase II transcript. All RNA polymerase II transcripts receive a 7-methyl-G cap. Then for (at least) small nuclear RNAs (snRNAs) and small nucleolar RNAs (snoRNAs), the7-methyl-G cap is hypermethylated to become a 2,2,7-trimethylguanosine (TMG) cap. (Gene Ontology, GO_0036260)
Link: http://amigo.geneontology.org/amigo/term/GO:0036260
Set type: biological process

Genes (31):
GTF2H1, GTF2H3, ERCC2, GTF2F1, POLR2F, ERCC3, NCBP2, CDK7, POLR2G, POLR2B, POLR2K, POLR2J, GTF2H4, MNAT1, POLR2A, POLR2I, SUPT5H, RNGTT, RNMT, POLR2E, NCBP1, RAMAC, TGS1, POLR2C, POLR2H,
GTF2F2, POLR2D, POLR2L, CCNH, CMTR2, CMTR1
